Transcription factor: HES4 (hes family bHLH transcription factor 4)
Species: Homo sapiens
Database: ChEA3, ARCHS4 co-expression library
Content: the 300 genes whose expression follows the factor's most closely across public RNA-seq samples

Co-expressed genes (300):
RPS15AP38, HES5, RPL13, RPS2, RACK1, PPDPF, CENPV, RPS8, RPL17P25, RPL36AP43, H1-10, MZT2B, CHCHD10, UBE2M, RPSAP73, ECI1, MTA1, NAT14, CTXN1, SEMA5B, CRB2, FAM171A2, SOX3, SIX5, SMO,
ZNF703, RPL36A, RPS15, PEA15, CDT1, HMX1, RPS10, RPL36AP39, CSNK1E, ZNF503, RPL17, NME4, ZNF768, HOXD13, RAC3, CCT5P2, SOX1, EFS, CKB, ZMYND19, PTOV1, FOXC1, RPL7A, ZNF598, FBRSL1,
LRP3, BOC, ZNF219, CDKN2A, RPL36AP13, LHX2, TBX1, RPL7AP33, CCDC74A, FBXL19, RPS9, PCGF2, NRARP, NR2F6, RPL37P6, TMUB1, HNRNPA1P40, ISYNA1, ZNF579, MZT2A, TTYH1, B4GALT2, DLK1, MAZ, AMH,
ATP6V0C, RPS18, RPS15AP11, ZNF358, POU3F3, BCL2L12, RPL27AP8, ANO8, RPS8P10, DTX3, SOX12, GADD45GIP1, RING1, LENG9, ISL2, SF3A2, MRPL23, B4GALNT4, NPIPA3, WNT7B, DDAH2, DVL1, SNRPA, UBE2S, DNPH1,
ZNF618, NKD2, CDC34, RPL27, MAP2K2, TELO2, SSBP4, NT5C3B, TSR3, ZIC1, CDK16, PRDM16, NDUFB11, ZNF787, RPL26, VPS37D, ENKD1, TRIP6, METRN, RPL17P37, TMEM259, PKMYT1, NELFB, ATP5MC2, EMC6,
GRAMD1A, RPL6, RPS7P8, RPS20P24, SNRPFP1, GPSM1, MIDN, MEX3A, ATF4, UBALD1, CCDC106, MLLT1, B3GALT6, MIF, DPYSL4, ZSCAN18, CTU1, LSM4, MTND1P23, MRPS34, RPS27P14, NDUFB10, GSK3A, EFNB1, BBC3,
HSPA4, DIPK1B, REEP2, RPL18, RPL17P20, OBSL1, PKN3, ZNF580, EPHB3, ZNF48, NECTIN2, PTMS, RPS15A, MAB21L3, ENTREP3, ARVCF, NPAS1, SAT2, PGP, DALRD3, MARK4, HOXA11, RPS19, TXNL4A, RPS7,
ZNF205, RPS21, HOXC4, GOLGA2P7, NLGN2, MPND, PAGR1, TSPAN18, RPL3P4, IRX1, SRM, SLC2A4RG, RPL38, SMARCA4, SAMD11, SMARCB1, RPS17, MDK, PRRG3, FZD8, RPS3AP42, POP7, CCHCR1, RNF187, CEP131,
NXPH4, EMD, BRI3, FEZF2, RPRML, ZNF302, ZNF3, BOLA2B, GJD2, RPL17P41, IGF2BP2, ATAD3A, KIF7, MARCKSL1, CHCHD2, PIM3, CD276, FAM50A, PRDM13, EDF1, MRPL12, NFATC4, SCRIB, CDC42EP1, RTN4R,
SH3GL1, ZIC4, RPL32, FUZ, RPL34P26, DUS1L, AURKAIP1, PHF21B, KLHL17, TPRN, ARMCX7P, YIPF2, SOX2, HSPBP1, RPL36AP29, RPL36AP51, MBD3, CNTFR, NEDD8, RPL13P, RPS10P16, HTATSF1P1, MNX1, HOXD11, IRS4,
PTDSS2, KDELR1, SLC25A1, MAGEF1, RPS28P7, GTPBP3, OR9Q1, RAB11FIP3, PPP1R35, RPL36, RPS16P9, RPSAP61, GLI3, NPDC1, PPP1R14B, SOX21, GBX2, SAC3D1, JMJD8, MAP6, RNF122, NAA10, ISG15, SENP3, RPSAP47,
TIMM44, COPS9, RPS27P25, CDH24, ZNF629, FAAP20, CHTF18, WDR18, PHGDH, RPS2P35, NACAP8, LLGL1, RPL31P56, TIMM13, CNIH2, PPP1R26, HNRNPAB, ELFN1, RNF126, RPS7P6, RPL8, MRPS26, MACROH2A2, GMPSP1, RPS11
